Set: Nervous system development
Species: Homo sapiens
Database: Harmonizome dataset Reactome Pathways 2024
Description: The process whose specific outcome is the progression of nervous tissue over time, from its formation to its mature state. (Gene Ontology, GO_0007399)
Link: https://reactome.org/PathwayBrowser/#/R-HSA-9675108
Set type: pathway
Association: protein-pathway associations from curated pathways
Measurement: association by literature curation

Genes (562):
MAPK1, ARHGEF12, PABPC1, RPL8, RPL6, ARPC3, PSMB6, RPL3, ARHGAP39, DSCAM, CDK5, ITGA9, PSMC6, DAB1, DRP2, PSMD6, ACTR3, CLASP2, EPHA1, PSMC5, PSMA1, WWTR1, TUBA3C, ABL1, PTPN11,
RPS15A, RPLP0, ABLIM1, MET, DOK1, ANK3, MMP9, UBA52, COL6A6, NTN1, SH3KBP1, RPL29, RGMA, COL5A2, KIF4A, NCAM1, PRKAR2A, UBB, CACNA1D, MYH10, CYP51A1, EFNA1, NRAS, RHOC, SRGAP1,
MMP2, DOK5, EGR2, VASP, HRAS, KCNQ2, RAP1GAP, CSNK2B, EPHA10, DLG1, SCN3A, CNTN2, EFNA4, CACNB3, TUBB1, NCK1, UNC5C, SCN8A, HJV, ELOC, EPHB6, MAG, CHL1, RPS27A, RPS6KA4,
SDCBP, RPS27, PIP5K1C, PSMD11, PLXNB3, ARPC1A, FARP2, PLXNB1, ADRM1, RPL10, NRP2, RRAS, CNTN1, RPS21, RPS11, GSK3B, DLG3, NCK2, RND1, ANK2, ITGB1, RPS16, COL9A1, EGFR, NFASC,
ETF1, NRCAM, PSMB3, YAP1, DNM2, ENAH, DPYSL2, EPHB1, COL9A2, AKAP5, UNC5B, RPL26, TUBB6, DPYSL5, VLDLR, KALRN, COL6A1, CLASP1, NCBP2, RPSA, DAG1, RPS29, FLRT3, NAB2, VAV3,
RPL18, CXCR4, RDX, RPL14, NCAN, RPS28, PSMB4, ARHGEF7, DLG4, RPL15, CRMP1, UBC, SCN5A, PSMA7, PAK4, MYH9, COL6A5, RPL13A, PRKCQ, RPS5, SPTBN5, EZR, PSMD7, NELL2, NRTN,
ACTB, FRS2, NCSTN, IRS2, RHOA, TUBB2A, SCN2A, RPS6, DOK4, RPS24, TREM2, EPHB4, SPTB, ARTN, AP2A1, PRKCA, PLXNC1, ST8SIA4, TRIO, CACNA1C, COL4A3, EPHB2, EVL, LDB1, EPHA2,
NUMB, PSMD1, RPL28, PAK5, TRPC1, ST8SIA2, ABLIM2, SOS2, RPL23A, PFN1, ARHGEF28, TUBB4B, DNM3, SEMA4A, SCN4A, ITGA2B, SLIT1, PSENEN, CLTA, ABL2, COL2A1, EFNA2, ITGAV, RPS26, MYL12B,
SDC2, RBM8A, WASL, AGRN, HMGCR, RPL27, PIK3R3, COL5A1, ROBO3, SCN1A, LAMA2, ROBO2, ANK1, POU3F2, DOK2, RPS4Y2, EPHB3, PSMB5, CACNA1G, SREBF2, VAV2, AP2S1, RPS13, PDLIM7, MYL6,
PRKACA, PSMD2, COL4A5, AP2A2, RPL36, RANBP9, PIK3R2, TIAM1, RPL32, RPL24, RPL10L, SCN7A, SCD5, RGMB, ARPC4, ITGA10, RPL26L1, CACNA1I, GRIN2B, NRP1, RPL38, CXCL12, PLXNA1, RPL4, RPL41,
PSMD12, CACNB2, SLIT2, PRKACB, ITGA2, RPL13, RHOB, PSMB2, GRB7, MYH14, RPS6KA5, RPS19, RPS6KA1, UPF2, CACNA1S, GAB1, EPHA3, MAP2K2, NTN4, CLTB, ARPC1B, TUBA1B, ITGA5, RPS15, PLXNA2,
ELOB, EFNA3, POU3F1, RPL9, RPS14, RPL36AL, SOS1, RPL31, SCN10A, EIF4G1, TRPC4, RPS20, SPTBN1, PTPRC, ROBO1, RPS9, RPS10, ITGB3, MAPK7, DPYSL3, HSP90AA1, L1CAM, RET, RPS25, RPS8,
LAMA1, RPL3L, COL6A3, HDAC2, HSPA8, LIMK2, RELN, LYPLA2, ARPC5, COL9A3, PAK6, PSEN1, ITGA1, APH1B, RPL34, FYN, LAMC1, ISL1, GRB10, KCNQ3, RPL22, PRKACG, ARHGAP35, COL5A3, COL6A2,
MAGOHB, MYH11, PSMC1, GFRA1, PLXNA3, DOCK1, PSMC4, PIK3R1, RPL12, TUBA1C, RPL35, MSI1, GRB2, RPS12, CFL1, RPL36A, PIK3CB, DNM1, DPYSL4, FAU, SOX10, TRPC5, ROCK1, EPHA8, RNPS1,
PSMC3, PSMD8, RBX1, RPS23, GIT1, EPHA5, RPL18A, CUL2, COL4A4, LHX3, TUBB2B, TUBB8, CSNK2A1, EFNB3, UNC5A, FES, TEAD1, SPTAN1, ABLIM3, TRPC7, UPF3A, PSMA5, TYROBP, RPLP1, PSMD3,
RPL10A, SPTBN2, ADAM10, SPTA1, TUBB3, AP2M1, PAK3, PLXNA4, CNTN6, SH3GL2, MSN, RPS7, MYO10, RPL39L, PAK2, CACNB1, TUBAL3, GFRA2, PSPN, CDK5R1, SRC, COL3A1, SEMA6D, GDNF, CLTCL1,
SLIT3, SIAH2, TUBA1A, DCX, GJB1, SCN1B, ACTR2, RPL22L1, YES1, EPHA7, SEMA5A, RPL21, CSNK2A2, RASA1, CLTC, RPS3A, PFN2, PSMB1, RPS6KA6, RPS17, RPS6KA2, CACNA1H, RPS18, PSEN2, RPS4X,
LHX2, AGAP2, EFNA5, CAP1, AP2B1, SEMA6A, COL4A1, RPS27L, TUBB8B, ERBB2, PLCG1, SEMA7A, NEO1, RPS6KA3, HSP90AB1, MYO9B, MBP, SIAH1, PRNP, GSPT2, PIK3CD, ACTG1, LHX4, PTK2, UTRN,
LAMB1, RPL17, SHTN1, RPS4Y1, MAPK3, COL4A2, TUBA4A, PPP3CB, RPL7, CNTNAP1, PITPNA, SEMA4D, DSCAML1, LIMK1, RPLP2, TLN1, TUBA8, CREB1, SCN11A, SCN2B, DOK6, ADGRV1, CACNB4, LYN, RPL37,
USP33, TUBA3E, FGFR1, CDC42, GRIN1, PSMB7, EPHA6, PSMA2, SRGAP3, KRAS, UNC5D, PSMD13, TUBA4B, ADGRG6, SHC1, ALCAM, PAK1, GFRA4, RPL19, RPS3, TRPC3, RPL23, GAP43, CD72, EFNB1,
PSMA3, CD24, PSMC2, GFRA3, APH1A, EPHA4, SCN3B, HOXA2, SHC3, RPL35A, PRX, RPL30, MYL9, SEMA3E, PSMA4, RAC1, MAP2K1, SHANK3, GSPT1, NAB1, ROCK2, ZSWIM8, RPL5, PMP22, ARPC2,
ITSN1, RPL11, SCN9A, MPZ, UPF3B, RPL39, PSMD14, SCN4B, PSMA6, RPL37A, SEM1, RPS2, CAP2, SPTBN4, PIK3CA, ARHGEF11, NGEF, SEMA3A, PLXND1, PTPRA, EFNB2, DCC, GAB2, MYL12A, MAGOH,
RPL27A, LHX9, GPC1, TRPC6, EIF4A3, RPL7A, KIF4B, TUBB4A, NCBP1, SMARCA4, SRGAP2, CASC3
